Organism: Homo sapiens
Source: Human Phenotype Ontology gene annotations

Genes with this phenotype in their diseases (2):
- BNC2 (basonuclin zinc finger protein 2): Posterior urethral valve (ORPHA:93110, occasional)
- FOXF1 (forkhead box F1): alveolar capillary dysplasia with misalignment of pulmonary veins (OMIM:265380, 2/14)

Further genes annotated to more specific terms (11):
ACTG2, AQP2, AVPR2, LMOD1, LRIG2, MYH11, MYL9, MYLK, MYOCD, NKX2-1, TP63

Phenotype: Dilatation of the bladder
The presence of a dilated urinary bladder.
Identifier: HP:0010955
Parent terms: is a Abnormal bladder morphology
Child terms with annotated genes: Megacystis (10); Fetal megacystis (5)
